GO0030837 negative regulation of actin filament polymerization
Homo sapiens, miEAA, miRWalk GO mature

microRNAs (19):
hsa-miR-877-3p hsa-miR-10b-5p hsa-miR-615-3p hsa-miR-215-5p hsa-miR-330-3p hsa-miR-30c-5p hsa-miR-10a-5p hsa-miR-155-5p hsa-miR-1-3p hsa-miR-192-5p hsa-miR-100-5p hsa-miR-484 hsa-miR-193b-3p hsa-miR-124-3p hsa-miR-126-3p hsa-miR-1303 hsa-miR-335-5p hsa-miR-30a-5p hsa-miR-125a-3p
